Organism: Drosophila melanogaster
Source: FlyEnrichr library GO Biological Process 2018
Set type: genes annotated to a Gene Ontology biological process

Genes (16):
- Fas3 (Fasciclin 3)
- Arp3 (Actin-related protein 3)
- Arpc1 (Actin-related protein 2/3 complex, subunit 1)
- SCAR (SCAR)
- Hsc70-4 (Heat shock protein 70 cognate 4)
- Con (Connectin)
- mmy (mummy)
- Nrt (Neurotactin)
- WASp (WASp)
- mas (masquerade)
- Fmr1 (Fragile X messenger ribonucleoprotein 1)
- Dscam1 (Down syndrome cell adhesion molecule 1)
- uzip (unzipped)
- Fas2 (Fasciclin 2)
- CadN (Cadherin-N)
- Rac1 (Rac1)

Gene list: neuron projection fasciculation (GO:0106030)
